Gene set: retrosplenial cortex
Species: Mus musculus (genes given as human orthologs)
Database: Harmonizome dataset Allen Brain Atlas Adult Mouse Brain Tissue Gene Expression Profiles
Description: The retrosplenial region is a brain area and part of the cingulate cortex. It is defined by Brodmann area 29 and the Brodmann area 26. (BRENDA Tissue and Enzyme Source Ontology, BTO_0003977)
Set type: tissue
Association: gene-tissue associations by differential expression of gene across tissues
Measurement: gene expression by in situ hybridization

High expression (489):
OR6F1, CERCAM, TMEM236, AGBL1, GLB1L2, BAIAP2L2, ADAM17, HOXC10, CDC25C, RPH3AL, GNG12, SAMD7, ACSM4, SLC25A45, GXYLT2, HP1BP3, PDLIM1, FERD3L, UBXN2B, CCL4, MFSD2B, LRRC8B, SIRT1, KNSTRN, CCDC27,
TMOD4, NSMCE4A, LOC102723545, TOP2B, DDX19A, E2F8, PLA2G2D, SSMEM1, KHDRBS3, ANKRD17, BNIP3L, RTF2, POLR2C, SDR42E1, OSBPL10, OR2T1, FLT3LG, PRPF38A, PSMC3, RHCG, SLC8B1, SPIB, CLDN9, EPHA5, PRSS16,
ACOT12, IGDCC3, OSBPL11, PPID, CCNYL1, CDRT4, SCO1, DNAJB8, UBE2I, DUSP23, CNTN3, ZNF641, ARF1, GPD2, FBXL20, CHL1, PACS1, SLAMF6, POLA2, OR6A2, TMBIM4, AGGF1, AHRR, TERF2, NAA20,
KBTBD2, RGS18, OR5AR1, SKAP2, RHBG, DDX42, RBL1, RP9, VPS26A, HDAC4, BLNK, IFT54, ADAM12, HAUS7, ITIH1, CRYZL1, FIZ1, TNNI3K, VPS37B, CRX, SUN1, PCNA, CHMP2B, ZDHHC24, UNCX,
UBE2W, HCAR1, ZC3H14, CCN1, PRKCZ, OVCH2, NRAS, MPHOSPH6, PHC1, XKR7, MYL2, HSD17B6, ST6GALNAC6, ANKRD22, ATP1A1, MGRN1, DENND1C, PABPN1L, LYG1, RNF207, NR3C1, DTYMK, ARFIP2, NLRP6, ZBTB33,
MYOCD, ARTN, CST6, SFRP5, MAPK10, DHTKD1, SLC4A10, TANC2, ZBTB43, FDX1, CRYL1, RPE65, YPEL3, FBXL3, THRA, POLR3C, NCAPH2, FEZF2, AKT3, GPI, VTI1A, HOXA5, ZMIZ2, RXFP1, CTSG,
AGPAT2, TDRD6, ZNF729, CYTL1, ATP2B1, NKAP, RPGRIP1, TAF9, MSH4, SLC30A7, RDH10, COX4I2, ANKLE2, NDEL1, IFRD2, PITX3, LHX2, LY6G5B, MET, DOK5, HECW1, LAMC2, DSC3, SART1, TRIM59,
KLC3, SYN1, CDK2, NAGK, PCDHA5, RAB20, CEP170B, ERN1, EXOC3L1, THBS4, TBX4, MAPK8, CD34, LRRC25, TNFAIP2, TLE3, PRRG1, PXDN, PIP5K1C, DPPA2, SIRPA, MRPL55, MEMO1, EFHD2, ZNF560,
DTWD1, TENT2, GDF7, TGM5, ABCB6, ACTG2, P2RY6, DKK3, CIBAR1, NFYA, ZNF239, POLE, ARNT, RSF1, TLE4, ARX, TGIF2LX, MAP3K5, MRPS24, GTF2H4, BIK, KLK7, MED9, UCHL5, PPP4R3B,
EYA4, SYNJ1, SBDS, RAB28, LRRC19, PRRT3, ATRIP, ZKSCAN2, MED1, GOSR1, GSC2, SATB1, NOAZFP, GLOD5, XPOT, MAPK1, EFR3A, PSD3, LEMD3, CRLS1, AMMECR1L, IL1R2, DNM1L, WDR4, SPTBN4,
AKR1C3, ERGIC1, ZAR1, KCNIP3, ANKRD33B, SLC6A7, RAB26, KRTCAP3, RPP25L, IQGAP3, HOXD13, NET1, CCAR2, TBCE, DLG1, CD300LF, ANKRD29, ADAMTS9, WDSUB1, RELL1, YKT6, CCND1, ELL2, ARHGEF16, CNBP,
KLHL42, IRF5, PKNOX2, VOPP1, ATP12A, PRDX2, ARHGEF7, EFCAB7, LRRC56, BHLHA9, C8orf34, DDX25, CD2BP2, BMP8A, APH1A, CTPS2, PRG2, SLC60A1, LOXL4, CASZ1, SNRNP27, COL5A1, NT5C1B, KLF5, CHEK1,
TP53INP1, MACROD2, NOP53, STX1A, LHX4, ABRA, ANKRA2, PPP1R17, PTK2, YPEL1, SH3BP5L, MAST3, RARG, PCDHB4, MTERF2, EFCAB6, TLX1, PHAF1, GRPR, B3GALT2, CASP4, NPL, MDP1, SNX18, SMNDC1,
CD6, PXK, CD3E, CHSY3, RNF212, FANCL, COA5, ZNF655, DSN1, BTBD8, C7, ARFGAP3, ZNF428, CHMP1A, GNB1L, KIF2A, GRAMD1B, BHLHE40, NIM1K, PPP1R35, WDR62, CDKL5, OXGR1, WHR1, SERPINB13,
ASAP1, PRKRIP1, TBC1D24, DYNLL1, IL31RA, MYADM, CDH20, LINGO1, MYSM1, IL20RB, MEF2C, SNAI1, SYNJ2, H2BC4, CD8A, TRHDE, OR52I2, VPS72, SLC14A2, TIMM8B, SMARCC1, UNC50, DR1, CSRP3, FMR1,
FNTB, KNL1, TSLP, POU2F2, GORASP1, SLMAP, TCTN3, ADD1, TPRKB, BMP3, SLC35A1, ZNF473, CLEC4F, NKAIN3, DMRT2, NMD3, IER5, TET3, GPR137C, PIK3R1, ATP6V1G2, SLC15A1, POU5F1, ACAD10, DNAJB13,
SPATC1, TAFA2, TMEM178A, PRKCE, CRNKL1, ESYT3, KHDRBS2, PCDHA12, KIFBP, MSR1, PTBP3, ALDOA, GZF1, ING2, ZNRF2, TRAK2, NSD1, PLA2G3, ZNF597, NCALD, ESCO2, ZNF710, ALPK2, PDK1, DPY30,
TRIAP1, ICA1, ENOPH1, PDE1A, GNPDA1, SH3GL3, DCLK1, TNPO3, RAD51C, PHETA2, ARL4D, CEP68, STC2, UBE2E1, PRSS12, TTC9B, SLC16A12, CUZD1, RGS12, MCM7, PTP4A2, PLA2G15, STARD6, HS6ST3, SNAI2,
GCM2, EIF2AK4, SPINT1, CPS1, NFKBID, FAM110D, SPATA19, KLF13, GABPA, FBLN2, QTMAN, GLDN, DNAJC28, NEURL1B, TMEM221, RPRM, FCGR1A, PPWD1, HMGCR, ADCK1, JAGN1, PRDM1, NR4A1, GALNT9, DOCK2,
CFAP119, CNNM3, CPLX3, NDUFAF3, GPR162, XKR5, ME3, CSMD1, GALR3, MYL1, PHRF1, MYBPC3, LMBRD2, BLK

Low expression (521):
PKD2L2, VPS50, CDCA4, TMF1, PRSS41, SLC5A8, OC90, PATL2, PIKFYVE, MIP, ISCU, TCEA3, CD5L, TP53I13, DDX60, CST8, OLIG3, ACTR5, IFT122, SPO11, TRIP11, FAM221B, LOC101929469, LRCOL1, TMEM231,
PDE6H, TAPBP, SHLD1, HAPSTR1, ACADSB, GSTCD, MAEL, MYCBPAP, PAQR5, PPY, VSIG8, SLC35A3, POLR2B, UVSSA, RIC8B, ATP11C, CHST7, PRPSAP2, CHORDC1, NHSL1, PIK3R4, NOTO, LRRC8C, PDE3A, LARS2,
OR11H6, VARS1, RPP30, CFAP300, PDK4, OSTC, CCDC89, PRDM14, WDR55, IZUMO1R, CYP2C18, DNAJB4, DTD1, CYP2E1, ACOXL, SCPEP1, TMEM79, ANGEL2, USP39, CHEK2, PKP4, TAS2R10, FPGS, TRIM26, SPMIP3,
GDPD4, TFPI, FFAR4, PAX2, CHAF1A, PTRHD1, COL9A2, CDC50B, CEP120, GP1BA, PSMG2, PLPP4, FAM209B, ZFP82, FITM1, MRGPRE, RNF7, MCM8, SOX15, FBXO5, WDR46, GPR160, PCSK4, FIG4, OVCA2,
MAB21L2, MMEL1, FERMT3, GPR22, SNRNP48, UBE2V2, A3GALT2, OR52H1, EVX1, VEPH1, KIAA0040, DNM2, DECR1, GKAP1, MS4A7, MKNK1, SYCP2, JAG1, DDX52, BNC2, PWP1, SULT1C3, RLBP1, ERI1, SCN10A,
MEPCE, MYLK4, BCL6B, CTNNAL1, C8orf58, RAD50, PDGFRL, UPK3BL1, PTBP2, BATF3, GNG7, NOTCH4, SACK1E, EMC6, RASIP1, KNTC1, TMEM53, FCAMR, DTWD2, CDH17, SLC38A10, CRYBG1, KIZ, LANCL3, PAK2,
ZNF454, FBP1, CALR3, DPM3, TRPM3, GLO1, CLPTM1, MOK, SMAD2, BMX, METAP1, RENBP, TKT, SHE, PLD5, NFATC2, UPK3B, CEP41, OR2AG1, B4GALNT2, KLHL32, LRRC49, ZNF23, CYP1B1, CFAP161,
SLC25A17, MPND, LIPH, TSPAN7, ATOX1, ADAM28, CPSF2, ZFAND2B, TREX1, NAA80, COQ7, SPR, PLEKHM3, ENPP4, RPL13, PNPLA5, RBBP6, UQCRC2, GPRC5B, CFAP54, DSCC1, LRRC61, MTR, UBE2T, ZBTB25,
ERP27, LMOD2, TMEM260, BCL2L12, ZFHX3, LOC101929327, NFATC1, IGBP1, DACT1, FAH, ESPL1, ENKUR, NAPEPLD, IL4I1, CREBZF, TCN2, NSUN4, TNFSF13B, KBTBD3, TOP3A, EPAS1, JKAMP, RAD51B, SLC25A25, ALOX5,
SBNO2, SPATA22, NSUN7, ZC2HC1C, ZFAND2A, SPAG7, PAPPA2, IBTK, ANKDD1B, ZNF462, CEP164, MAP3K4, ADAMTS13, TMBIM1, SFRP2, DMWD, LRMDA, FBXW2, EML3, TMEM143, SPATS2, TBC1D12, DCLRE1B, WDR35, CDKN2A,
MAPKBP1, PARVA, TGDS, ABCA2, DCUN1D4, PPP4C, PGK1, FARSA, MEGF11, HDDC2, IL27RA, TYRP1, CASKIN2, DRAXIN, NLRC5, REPS1, STX18, ZBTB5, CCDC177, MRPL19, TMIGD1, TRMT10A, TAMM41, MEOX2, C16orf54,
RAD17, PIGY, DCSTAMP, TIMP3, INTS2, SNX29, PCYOX1L, ECH1, PDCD2L, PALS1, DNHD1, NANOS1, RUSF1, ZNF627, ZBTB7B, CIMIP4, PANX3, DNAJC19, ARMC3, HCK, DERL3, MSH5, ZFP30, CDR2, ACTL7B,
ITPKB, MOSMO, POF1B, FXR1, NOS2, RTL3, TAFA5, KIRREL2, ARL6IP6, C14orf39, TMEM67, RPP21, MYL9, KRT75, BCAR1, DFFA, LIPI, GLB1L, HEPHL1, NBAS, ABHD4, AAMP, RBM5, HEXIM2, NANOS3,
OR7C1, C20orf96, PPL, OR13C8, PTPN22, RWDD3, SIGIRR, CDC42EP5, CLDN2, GLYAT, BET1, TMC4, PNP, RCBTB2, DNAAF11, NID2, EAF2, CLCN1, COPB2, ZSWIM2, ZNF726, ZNF202, TTLL12, PRAF2, CIB1,
ARMCX6, C1orf74, CREB3L1, SFT2D2, STOML2, ABT1, RBP3, RAB32, CAT, MMP15, CCDC127, NSG1, MZT2A, CD300LG, TMEM169, LRRC27, PI4K2B, CLEC4D, SLC38A1, ARPC2, RBM11, CTNS, SUPV3L1, ZHX3, REG3G,
NT5C1A, ZNF2, ATP6AP1, ARFIP1, TMEM186, DYNC1H1, TMED10, NTF4, VPS37A, SULT2B1, DYRK1A, KRT13, TOP1MT, MMP7, ZP3, HDAC10, PMEL, HDX, PM20D2, SLAMF7, SPTSSA, RNASEH2A, RTN4IP1, BEND3, LRSAM1,
SLC2A1, EIF2B3, UBE2V1, PRKCH, TBC1D9B, OR10C1, EGFL8, TIGD3, TBC1D10C, ZMPSTE24, ACADS, PTTG1IP, POLR3E, TMEM204, MFSD6L, ERCC4, DOCK11, ECSIT, POC1B, ADAMTS18, CDADC1, CNIH2, ENTPD2, TEX36, COMTD1,
PPT2, HADHA, SLC24A4, GPATCH11, ADGB, TLL2, TSLIG1, S100A5, RHOB, ATP2C1, C20orf141, TCF7L1, TIMM23, NCOA4, RBBP5, BCS1L, ZNF519, AXIN1, USP50, PRDX5, SNUPN, RIOX1, LSM14B, AP5B1, KLHL9,
LIMK1, FMO5, LRR1, PLA1A, RGCC, TNKS, NAT1, FKBP3, ARMC7, KASH5, H1-3, NLRP9, LAMTOR4, RIBC2, ASPNAT, TRPM5, BPHL, LDLR, NSRP1, MSRB3, ERVFRD-1, ZC3H11D, RIT1, SERTAD4, AMACR,
MTO1, CCDC182, HIPK1, MIA2, HAS1, TMEM26, UBE2Q2, MED28, XKR6, AP5Z1, CD248, CLRN3, GSTM2, POU2AF2, IFNGR1, SERPINA3, CAVIN3, TXNIP, SNAPC4, ITGAX, CLEC14A, NUP93, CD8B, C3orf52, MAP7D3,
FTMT, SHANK2, GCH1, FIS1, DNAI2, ZFP69, OSTM1, NDC80, EIF4G1, UBXN2A, SMS, ADAMTS10, SIGLEC8, ZNF205, ZBTB7C, PRSS42P, TMEM87B, IGSF23, H3C8, ETFDH, CATSPER2
